High Grade B-Cell Lymphoma
Homo sapiens, Harmonizome dataset DisGeNET Gene-Disease Associations

Link: https://www.disgenet.org/browser/0/1/0/C0456863
Set type: disease
Association: gene-disease associations curated from genetic association studies
Measurement: genetic association by data aggregation from genome-wide association and other genetic association studies

Genes (14):
JAK2, HSP90AA1, NOS1, BCL2, ABCB6, CDKN2A, TCHH, BCL6, MYC, LMO2, IGH, CD79A, STAT3, NOS2
